GO term: peptidyl-lysine 5-dioxygenase activity
Species: Sus scrofa
Database: Gene Ontology annotations
Description: Catalysis of the reaction: L-lysyl-[protein] + 2-oxoglutarate + O2 = (5S)-5-hydroxy-L-lysyl-[protein] + succinate + CO2.
Identifier: GO:0070815
Synonyms: peptide-lysine 5-dioxygenase activity; protein lysine hydroxylase activity
Parent terms: is a 2-oxoglutarate-dependent dioxygenase activity; is a catalytic activity, acting on a protein
Aspect: molecular function
Evidence codes: IEA electronic annotation

Genes annotated directly (1):
- JMJD6 (jumonji domain containing 6, arginine demethylase and lysine hydroxylase): enables, IEA
